Organism: Homo sapiens
Source: Enrichr library Rummagene signatures
Set type: gene sets mined from supplementary tables of open-access papers
Resource: https://rummagene.com/

Labelled up (669):
ABCC1, ABCC3, ACOT7, ACOT9, ACSL4, ACTA2, ACTB, ACTN1, ACTR3, ADAMTS1, ADGRB2, AFAP1, AGPAT2, AHNAK, AKR1B1, AKR1B10, AKR1B15, AKT1S1, ALDH1A3, ALDH3A1, ALDH3A2, ALPK2, AMD1, ANKRD50, ANKRD6,
ANXA1, ANXA11, ANXA3, AOX1, AP1S1, AP1S3, ARF4, ARHGAP10, ARHGAP18, ARHGAP22, ARHGDIA, ARHGEF37, ARL6IP5, ARSB, ARSJ, ASPHD1, ATL1, ATOH8, ATOSB, ATP10D, ATP11A, ATP11C, ATP2C1, ATP6V0E1, ATP6V1E1,
ATP9A, AVEN, AVPI1, AZI2, BAMBI, BASP1, BAZ1A, BCAR3, BDNF, BHMT2, BIN1, BMPER, BOC, BPGM, BTBD3, C1GALT1, C1QTNF1, CACNA1A, CADM3, CALD1, CALU, CAMK2D, CAP1, CAPG, CAV2,
CAVIN1, CAVIN3, CBS, CCDC6, CCDC80, CCDC9B, CCL2, CCN1, CCND1, CCND2, CCNYL1, CCNYL2, CCNYL3, CCPG1, CD14, CD151, CD248, CD44, CD55, CD59, CD82, CDC42BPA, CDC42EP1, CDC42EP3, CDC42EP4,
CDKN2A, CDKN2B, CEACAM1, CEACAM5, CEACAM6, CEACAM7, CERCAM, CHPF, CHPF2, CHPT1, CITED4, CLCA2, CLCN3, CLDN1, CLIC1, CLIC4, CLINT1, CLIP1, CLIP3, CLMP, CMIP, CMKLR2, CNTN1, CNTN3, COL1A2,
COL5A1, COPZ2, CORO1C, CPA4, CPEB2, CREM, CROT, CSRP1, CTNNAL1, CTTNBP2NL, CTXN1, CUL4B, CXCL1, CXCL2, CXCL3, CYB561, CYB5R3, CYBRD1, CYLD, CYP1B1, DAAM1, DAB2, DAGLB, DAPK3, DBN1,
DCBLD2, DCTN1, DCUN1D3, DCUN1D4, DDAH1, DGKA, DHCR24, DHRS7, DKK1, DKK3, DLG1, DMPK, DNAJB14, DNAJB4, DPY19L1, DPYD, DPYSL2, DRAM1, DSE, DST, DSTN, DTX4, DUSP1, DUSP10, DUSP4,
DUSP5, DYNC1H1, DYNLT3, DZIP1, EEA1, EFEMP1, EHD2, EML1, EML2, EMP1, EMP3, ENAH, ENG, ENTREP3, EPAS1, EPG5, EPGN, EPS8, ERCC6, ESYT2, ETHE1, ETNK1, EXT1, F2R, F2RL2,
FADS3, FAM107B, FAM114A1, FAM13B, FAM177A1, FAM89B, FAS, FBLIM1, FBXL4, FBXO10, FERMT2, FEZ1, FHL1, FIBIN, FKBP1B, FLNA, FLNC, FN1, FOSL1, FSCN1, FSTL3, FTH1, FTL, FXYD5, FYN,
FZD7, G6PD, GAB2, GAB4, GABARAPL1, GABARAPL3, GADD45A, GALNT1, GAS1, GAS6, GATA2, GBP1, GBP2, GBP3, GDF11, GFPT1, GLIPR1, GLIPR2, GLS, GNAI1, GNG12, GNPTAB, GPR176, GPRC5A, GRP,
GUCY1A2, GYPC, H1-2, H2AC4, H2AC8, H2BC5, H4C1, H4C11, H4C12, H4C13, H4C14, H4C15, H4C16, H4C2, H4C3, H4C4, H4C5, H4C6, H4C8, H4C9, HBEGF, HEATR5A, HEBP1, HERC4, HFE,
HMOX1, HOMER3, HSPB1, HSPB6, HTR1D, HTT, ID2, ID3, IDS, IFI27, IFI27L1, IFI27L2, IFIT2, IFNGR1, IGF2BP2, IGFBP4, IGFBP6, IGFBP7, IL4R, INF2, IQGAP1, ISG15, ITGA1, ITGA2, ITGA4,
ITGA5, ITGA6, ITPRIP, ITSN1, JOSD2, JUN, JUND, KCNE4, KCNT2, KIAA0930, KIF3C, KIFBP, KLF5, KLF6, KLHL21, KPNA3, KRT7, L3HYPDH, LACC1, LAMC2, LARP6, LAYN, LDAF1, LDHA, LGALS1,
LGALS3, LHFPL2, LIMA1, LIMK1, LIPA, LOX, LOXL2, LPAR1, LPCAT1, LPGAT1, LPP, LRP12, LRRC32, LRRFIP2, LRRN3, LTBP2, LURAP1L, LYPD6, LYPD6B, MAFF, MAFG, MAOB, MAP1A, MAP1B, MAP1LC3B,
MAP1LC3B2, MAP4, MAP4K4, MAPK12, MARCKS, MBNL1, MBOAT7, MBP, MCAM, MCOLN2, MCU, ME1, MEGF6, MEIS3, MEIS3P1, MEIS3P2, MET, METTL8, MFAP4, MFGE8, MGAT5, MGST1, MICOS10-NBL1, MLLT11, MME,
MMP12, MRAS, MRTFA, MTHFD2L, MTURN, MVP, MXD4, MYADM, MYL12A, MYL12B, MYO5A, MYOC, MYOF, MYPN, NAB2, NABP1, NADK, NAMPT, NBL1, NCDN, NCEH1, NCS1, NDRG1, NDST2, NEK7,
NEXN, NF2, NFE2L2, NFKB2, NHERF1, NIBAN2, NLRP1, NNMT, NPAS1, NPR3, NQO1, NRK, NRP2, NUCB2, NUDT4, OAZ1, OCIAD2, OPTN, OSBPL10, OSGIN1, OSMR, P3H2, P4HA3, P4HB, PALLD,
PALM2AKAP2, PAM, PAPSS2, PARVB, PCDH10, PCNX1, PDCD1LG2, PDE5A, PDGFC, PDLIM7, PEA15, PEAR1, PELO, PERP, PHLDA2, PHLDB2, PI4K2A, PIEZO2, PIGG, PIK3IP1, PIK3R3, PIP4P2, PIR, PISD, PJA2,
PKD2, PLA2R1, PLAT, PLAU, PLBD2, PLCB1, PLEKHM1, PLEKHO2, PLIN2, PLK2, PLOD2, PLS3, PLSCR4, PLXNA3, PML, POLR3H, PPA1, PPM1H, PPME1, PPP1R12C, PPP1R18, PPP1R3C, PPP3CA, PRDX1, PRKACB,
PRKAG2, PRKCH, PRNP, PROS1, PRPS1, PRR16, PRR5L, PRRG1, PRRX1, PRSS12, PRSS23, PSG1, PSG3, PSG4, PSG6, PSG7, PSG8, PSG9, PTGES, PTGS2, PTP4A1, PTX3, PVR, PXDN, PYGB,
PYGL, QPCT, RAB10, RAB11FIP5, RAB23, RAB32, RALGPS2, RASAL2, RBPMS, RCAN2, RCN1, RECK, RFTN1, RGS4, RHOC, RHOG, RIC1, RIGI, RIPK2, RNASE4, RND3, RNF144A, RRAS, RRAS2, RSU1,
RTCA, RTL8A, RTL8B, RTL8C, RTN4, RUBCN, S100A10, S100A11, S100A13, S100A16, S100A6, SAMD14, SAMD4A, SAMD9L, SAT1, SCG2, SCPEP1, SCRN1, SDC1, SDC3, SEC14L2, SEMA3C, SEPTIN9, SERAC1, SERPINB8,
SERPINE1, SERPINE2, SESN3, SESTD1, SEZ6L2, SGCB, SGMS2, SH3BGRL3, SH3KBP1, SH3PXD2A, SHB, SIL1, SIRPA, SLC16A2, SLC16A3, SLC19A2, SLC1A5, SLC22A23, SLC26A2, SLC41A2, SLC75A1, SLC7A5, SLC7A6, SLC9B2, SLFN5,
SLPI, SMURF2, SNAI2, SNTB2, SNX24, SOCS2, SPEG, SPIRE1, SPTBN2, SQSTM1, SRGN, SRXN1, ST3GAL5, STAT6, STC2, STING1, STK38L, STMN3, STRADB, SUSD1, SVIL, SWAP70, SYNC, SYNJ1, TAF13,
TAGLN, TAGLN2, TALDO1, TBC1D19, TBC1D2, TFPI, TFPI2, TGFB1, TGFBR1, TGFBR2, TGM2, THBS2, THBS3, TIMP1, TLR4, TMBIM1, TMED3, TMEM14A, TMEM200A, TMEM250, TMOD3, TMSB10, TNFAIP8, TNFRSF10A, TNFRSF10B,
TNFRSF10C, TNFRSF10D, TNFRSF11B, TNFRSF12A, TNFRSF21, TNPO1, TNS3, TPBG, TPM2, TPM4, TRADD, TRIO, TRPM4, TSPAN5, TSPO, TTLL7, TTPAL, TUBA1A, TUBB2A, TUBB6, TXN, TXNRD1, UAP1, UBASH3B, UBE2H,
UCHL1, UGP2, UPP1, USP53, UST, UTRN, VAMP4, VASP, VAT1, VCL, VEPH1, VGLL3, VIM, WDR47, WFDC1, WNK4, ZG16B, ZHX3, ZMAT3

Gene set: PMC7198491-41598 2020 64311 MOESM5 ESM.xlsx-M5 - P0 V P3 Up-target Id
Study: PMC7198491
